PLEKHD1 (Homo sapiens): relations recorded in curated interaction databases

PLEKHD1 interacts with PRKN (BioGRID) [PMID 35256949]; RSL1D1 (IntAct/BioGRID) [PMID 30021884]; SYK (IntAct/BioGRID) [PMID 32707033].